Disease: third-degree atrioventricular block
Species: Homo sapiens
Database: Rat Genome Database disease ontology annotations
Description: An atrioventricular block that is characterized by bradycardia, hypotension, hemodynamic instability and complete dissociation between P waves and QRS complexes on electrocardiogram caused when conduction fails to propagate from atria to ventricles.
Identifier: DOID:0050823
Synonyms: complete AV block
Parent terms: is a atrioventricular block
Evidence codes: IAGP association of genotype and phenotype

Genes annotated directly (5):
- LDLR (low density lipoprotein receptor): IAGP from ClinVar PMID:10422804
- KCNA5 (potassium voltage-gated channel subfamily A member 5): IAGP from ClinVar PMID:28492532
- SYNE1 (spectrin repeat containing nuclear envelope protein 1): IAGP from ClinVar
- IRX5 (iroquois homeobox 5): IAGP from ClinVar
- TWNK (twinkle mtDNA helicase): IAGP from ClinVar
